GO term: COPII vesicle coat
Species: Schizosaccharomyces pombe
Database: Gene Ontology annotations
Description: One of two multimeric complexes that forms a membrane vesicle coat. COPII is best characterized in S. cerevisiae, where the subunits are called Sar1p, Sec13p, Sec31p, Sec23p, and Sec24p. Vesicles with COPII coats are found associated with endoplasmic reticulum (ER) membranes at steady state.
Identifier: GO:0030127
Parent terms: is a vesicle coat; part of ER to Golgi transport vesicle membrane
Aspect: cellular component
Evidence codes: IBA biological aspect of ancestor; IEA electronic annotation; ISO sequence orthology

Genes annotated directly (4):
- sar1 (Arf family GTPase SAR1): part of, IBA
- sec13 (GATOR2-SEACAT complex/COPII-coated vesicle component/nuclear pore outer ring WD repeat protein Sec13): part of, IBA
- sec16 (multidomain vesicle coat component Sec16): part of, ISO
- sec31 (COPII-coated vesicle-associated protein Sec31): part of, ISO; IBA

Genes annotated directly: part of, IEA; IBA (4):
- sec2302 (COPII cargo receptor subunit Sec23b)
- sec231 (COPII cargo receptor subunit Sec23a)
- sec24 (coincidence detector Sec24/Sfb2 subunit)
- sfb3 (COPII-coated vesicle-associated protein Sfb3)
